Transcription factor: ZNF268 (zinc finger protein 268)
Species: Homo sapiens
Database: ChEA3 tissue library, all tissues
Content: genes co-expressed with the factor in samples of this tissue

Co-expressed genes (300):
RP11-49P4.7, RP11-267J23.4, VIRMA, NMD3, CBLN1, ZC3H8, ZGLP1, EPHA8, NPM1P40, RP11-510I21.1, KLHDC10, POU2F2, STAG2, TRAPPC4, GTF2IP7, FXR2, PTCHD3P2, ZKSCAN3, TSLIG1, HNRNPA1P54, UBE2Q2P1, GDAP1L1, PSG2, AC156455.2, RPSAP48,
RP11-290O12.1, HOOK3, OR1AB1P, PCDHB1, CACNA1A, SAG, AP1M1, AOC2, RP4-569D19.5, MARVELD2, IFT27, KALRN, SLC2A4, RPL38P1, RSKR, GRM3, ZNF688, ZNF236, TRIM72, XKR4, MAFF, RP11-93O17.2, HSPA4, CLCN2, EFCAB5,
NTNG1, ZNF382, GBP1P1, MTHFD2P1, RP11-820K3.2, HNRNPA1P40, LRRC37A, TIMM44, WDR54, BTBD7P1, SPATA17, SHOX, SALL2, ZNF891, NOCT, UBTFL9, ANKRD12, TXNL4A, RUFY2, USP49, RPS11P6, PGBD4, GMFB, CNR2, AC006509.7,
RP11-325O24.5, CDK10, LMOD3, ZNF26, MINAR2, DCDC1, ZNF713, HMGN1P14, DLG3, PPARA, SPATA4, ALG14, MYO3B, KAT7, ZBTB8A, CHST5, HTATSF1P1, COA8, FOXP1, PCNX2, GTF2IP13, METTL4, TPSG1, ZBTB8B, GPR85,
METTL22, NEUROD2, RPS3AP46, ALG11, RP1-34L19.1, ATP5F1EP2, YWHAQP5, SINHCAFP3, CNGB1, MOGAT3, GDPGP1, SLC60A2P1, RPLP0P2, PDGFA, EFCAB11, ZNF66, ZNF70, KRTAP5-7, CEP43, PPM1N, PDZD7, EFNA3, FAM90A2P, CA5A, BMPR1B,
CRACR2A, GAL3ST4, KIAA1210, CTD-2206G10.2, GPLD1, OR9Q1, NEGR1, SLC36A2, CRCP, CNTLN, HERC2P5, KLLN, CTD-2299E8.1, CD47, LIPH, CDKL1, RNF125, ZNF397, GPR137C, HERC2P8, CACNA1D, ARMCX7P, RP11-113I24.1, AC009977.1, RP11-153M7.3,
CTD-2555K7.1, DMAC2L, ZNF527, LYRM1, DCUN1D3, UGT2A1, YIPF4, C2orf81, KLHL34, MLLT3, FKBP1B, RP11-307A17.2, AC008565.1, LY6H, RP4-701O16.5, EMX2, CTD-2521M24.4, UPF3AP3, LRRTM4, RP5-994D16.11, NOG, LYRM4, ERCC4, LRTM1, FAM124A,
RPS6KA5, NEK8, KB-1980E6.2, MRPS23, ZNF836, RP11-24B13.2, RP3-499B10.3, SYT5, SLC25A48, GLIS2, CPEB1, SPINK9, RP11-111M22.2, AVL9, MGAT4C, C10orf67, UBE2A, AFMID, SRGAP1, TTC39C, LHX5, ADGRA1, ZFHX4, RNASEH2B, GEMIN6,
RHD, MCF2L2, HMGB1P8, RP11-484L7.1, TLX3, SFI1, STAMBPL1, NPFFR1, KCNJ3, RP11-503N18.5, CCNB3P1, ZNF414, ZNF557, SULT1A1, ZNF506, RP5-878I13.1, RP5-928E24.4, ASB3, TRABD2A, CYB5R4, ARHGEF26, GPALPP1, LRAT, ZNF419, FTO,
SLC27A5, NIFKP4, EFR3B, FAM107A, FAM221A, CELF5, WTIP, TMEM68, OSBPL6, ATP6AP1L, CMB9-22P13.1, BPNT1, RP5-1000K24.2, PIP5KL1, MAP3K4, CTB-159G17.3, RNF122, RPL37P6, PPP3CC, PNMA6A, TCF23, GPR35, GNRHR2, NDUFV3, IBA57,
ZNF716, USP8, SLC35E3, RP11-444E17.6, P2RX5-TAX1BP3, CCDC122, TFAP4, ZNF793, AP4S1, SLC9A4, FAAP24, ARID3A, AC000367.1, ATRX, SLC25A16, MS4A10, PDE11A, RP11-179A10.2, DNASE1, FGF8, ADAMTSL3, RP11-324H7.1, RP11-74M13.4, SRSF11, TPH1,
FEZ1, AF111168.1, SUZ12P1, PTGIR, RP11-44M6.3, AC073109.2, SRGAP3, ZBTB20, PGM5P2, TRIM41, MORN3, ASB8, TMC1, DCD, HSPE1P7, DMC1, SCUBE1, ENDOV, COMMD4, CHST6, RP11-473P24.2, RPL7P50, RILPL1, ZC2HC1C, TTC7B
